# SB-734117

Organism: Homo sapiens
Source: DSigDB
Evidence: kinase inhibitor profiling, GSK panel

Targets (7):
- PRKCH (protein kinase C eta): 11.54% of control activity at 1uM
- RPS6KA2 (ribosomal protein S6 kinase A2): 7.36% of control activity at 1uM
- RPS6KA1 (ribosomal protein S6 kinase A1): 13.61% of control activity at 1uM
- RPS6KB1 (ribosomal protein S6 kinase B1): 8.8% of control activity at 1uM
- GSK3A (glycogen synthase kinase 3 alpha): 9.24% of control activity at 1uM
- GSK3B (glycogen synthase kinase 3 beta): 9.95% of control activity at 1uM
- RPS6KA5 (ribosomal protein S6 kinase A5): 14.84% of control activity at 1uM
